# positive regulation of cellular protein localization (GO:1903829)

Organism: Drosophila melanogaster
Source: FlyEnrichr library GO Biological Process GeneRIF
Set type: genes linked to the term through PubMed papers that mention both

Genes (15):
Abl, aPKC, ci, dpp, dsh, fz, hh, l(2)gl, Myo61F, Rab5, scrib, smo, tkv, Tl, zip
